GO term: amino acid transport complex
Species: Drosophila melanogaster
Database: Gene Ontology annotations
Description: A heteromeric protein complex consisting of a multi-transmembrane spanning subunit (the light chain) and a type II glycoprotein subunit (the heavy chain) that functions to transport amino acids across a plasma membrane.
Identifier: GO:1990184
Parent terms: is a plasma membrane protein complex
Aspect: cellular component
Evidence codes: IGI genetic interaction

Genes annotated directly (2):
- JhI-21 (Juvenile hormone Inducible-21): part of, IGI with CD98hc PMID:19335336
- CD98hc (CD98 heavy chain): part of, IGI with JhI-21 PMID:19335336
